Organism: Homo sapiens
Source: miEAA, GO Annotations indirect mature

microRNAs (10):
hsa-miR-329-3p, hsa-miR-3614-3p, hsa-miR-362-3p, hsa-miR-3941, hsa-miR-449c-3p, hsa-miR-466, hsa-miR-4672, hsa-miR-484, hsa-miR-603, hsa-miR-8485

microRNA set: regulation of recycling endosome localization within postsynapse (GO:0099158)
